Organism: Homo sapiens
Source: Probes & Drugs

Targets (4):
- CYP2C19 (cytochrome P450 family 2 subfamily C member 19): biochemical pActivity 4.72
- CYP3A4 (cytochrome P450 family 3 subfamily A member 4): biochemical pActivity 4.89
- IMPDH2 (inosine monophosphate dehydrogenase 2): biochemical pActivity 7.77
- KCNH2 (potassium voltage-gated channel subfamily H member 2): biochemical pActivity 4.6

Compound: BMS-566419
